Organism: Homo sapiens
Source: miEAA, NPInter mature

microRNAs (33):
hsa-miR-548f-3p, hsa-miR-4256, hsa-miR-373-3p, hsa-miR-335-3p, hsa-miR-1537-3p, hsa-miR-579-3p, hsa-miR-514a-3p, hsa-miR-935, hsa-miR-629-3p, hsa-miR-4310, hsa-miR-3136-5p, hsa-miR-95-3p, hsa-miR-548e-3p, hsa-miR-3065-3p, hsa-miR-589-3p, hsa-miR-2116-3p, hsa-miR-548x-3p, hsa-miR-1299, hsa-miR-616-3p, hsa-miR-425-3p, hsa-miR-548a-3p, hsa-miR-452-3p, hsa-miR-23a-3p, hsa-miR-514b-3p, hsa-miR-4317,
hsa-miR-875-3p, hsa-miR-221-3p, hsa-miR-499a-3p, hsa-miR-548d-3p, hsa-miR-3170, hsa-miR-922, hsa-miR-34b-3p, hsa-miR-197-3p

microRNA set: LRRC47
